# lysine degradation pathway

Organism: Homo sapiens
Source: Rat Genome Database Pathway Ontology annotations
Evidence codes: EXP inferred from experiment; IEA electronic annotation

Those metabolic reactions involved in the degradation of lysine. In mammals, lysine is metabolized to acetyl-CoA. A derivative of lysine, allysine, is used in the production of elastin and collagen.

Genes annotated directly: EXP from SMPDB (4):
SLC25A2, DHTKD1, DLD, SLC7A2

Genes annotated directly: EXP from SMPDB; IEA from KEGG (9):
- PIPOX (pipecolic acid and sarcosine oxidase)
- ALDH7A1 (aldehyde dehydrogenase 7 family member A1)
- HADH (hydroxyacyl-CoA dehydrogenase)
- AASS (aminoadipate-semialdehyde synthase)
- DLST (dihydrolipoamide S-succinyltransferase)
- AADAT (aminoadipate aminotransferase)
- GCDH (glutaryl-CoA dehydrogenase)
- ACAT1 (acetyl-CoA acetyltransferase 1)
- ECHS1 (enoyl-CoA hydratase, short chain 1)

Genes annotated directly: IEA from KEGG (40):
TMLHE, SETD1A, KMT2D, KMT5A, EHHADH, PLOD2, SETD7, ASH1L, PLOD3, BBOX1, SUV39H2, DOT1L, OGDH, OGDHL, COLGALT1, COLGALT2, KMT2C, EHMT2, NSD2, SETD1B, NSD3, SETDB1, PLOD1, KMT2B, KMT5B,
SETMAR, KMT5C, KMT2E, EHMT1, ALDH9A1, ALDH3A2, ACAT2, HADHA, ALDH2, NSD1, SUV39H1, SETDB2, KMT2A, SETD2, ALDH1B1

Identifier: PW:0000073
Parent terms: is a amino acid metabolic pathway (KEGG)
